Set: termination of RNA polymerase II transcription, poly(A)-coupled (GO:0030846)
Species: Saccharomyces cerevisiae
Database: YeastEnrichr library GO Biological Process 2018
Set type: genes annotated to a Gene Ontology biological process

Genes (9):
GLC7, PTA1, PTI1, RAI1, RAT1, REF2, SSU72, SWD2, SYC1
